ITGA5 (Homo sapiens): relations recorded in curated interaction databases

ITGA5 interacts with ACVRL1 (IntAct) [PMID 22940691]; ADAM15 (IntAct/HPRD) [PMID 9914169, 24789099]; ADAM32 (IntAct/BioGRID) [PMID 28514442, 33961781]; ANGPT1 (HPRD) [PMID 15781448]; ANGPT2 (BioGRID) [PMID 16424009, 25237190]; APIP (BioGRID) [PMID 33961781]; ARF6 (BioGRID) [PMID 34079125]; ARHGAP5 (HPRD) [PMID 8537347]; ATP1A1 (BioGRID) [PMID 26344197]; ATP1B3 (BioGRID) [PMID 26344197]; AUP1 (BioGRID/HPRD) [PMID 12042322]; BCAP31 (BioGRID) [PMID 33961781]; BTNL2 (BioGRID) [PMID 33961781]; BTNL3 (IntAct/BioGRID) [PMID 28514442]; CA9 (BioGRID) [PMID 28692057]; CAV1 (BioGRID) [PMID 34079125]; CBL (BioGRID) [PMID 15728256]; CCN2 (IntAct) [PMID 16457822]; CD59 (BioGRID) [PMID 33961781]; CD81 (IntAct/BioGRID) [PMID 30024968, 32900848]; CD9 (BIND/IntAct/BioGRID/HPRD) [PMID 9812906, 9813091, 10065872, 26686862]; CDC42 (BioGRID) [PMID 31871319]; CDH23 (BioGRID) [PMID 33961781]; CFTR (IntAct) [PMID 36012204]; CIB1 (BioGRID) [PMID 24163826].
ITGA5 interacts with CLK1 (BioGRID) [PMID 26167880]; COL18A1 (HPRD) [PMID 11158588]; COL1A1 (HPRD) [PMID 1693626]; COL6A3 (HPRD) [PMID 8387021]; CTDSPL (IntAct/BioGRID) [PMID 27880917]; CX3CL1 (IntAct) [PMID 23125415, 24789099]; DEFA1 (BioGRID) [PMID 33961781]; DEFA1B (BioGRID) [PMID 33961781]; EGFR (BioGRID/HPRD) [PMID 10888683, 31641961]; ENG (IntAct) [PMID 22940691]; ERBB2 (HPRD) [PMID 15757908]; EWSR1 (BioGRID) [PMID 22939629]; F2 (HPRD) [PMID 9864377]; FABP3 (IntAct) [PMID 20802519]; FBXO2 (BioGRID) [PMID 33961781]; FBXO6 (BioGRID) [PMID 22268729, 32409323]; FGFR2 (BioGRID/HPRD) [PMID 15728256]; FGG (IntAct) [PMID 24789099]; FLT4 (HPRD) [PMID 15389531]; FN1 (IntAct/BioGRID/HPRD) [PMID 1532572, 7681433, 11149921, 11801679, 14709558, 16055535 and 8 more]; FUBP1 (BioGRID) [PMID 22939629]; GIPC1 (BioGRID/HPRD) [PMID 11479315]; GNB2 (BioGRID) [PMID 33961781]; GPR182 (IntAct/BioGRID) [PMID 28298427]; GRK6 (IntAct/BioGRID) [PMID 21988832].
ITGA5 interacts with HNRNPU (BioGRID) [PMID 22939629]; HRAS (BioGRID) [PMID 30442766]; IGFBP2 (BioGRID/HPRD) [PMID 15171717, 20514406]; IL5RA (BioGRID) [PMID 33961781]; ILK (BioGRID) [PMID 8538749]; ITGB1 (BIND/IntAct/DIP/BioGRID/HPRD) [PMID 3546305, 7504269, 7681433, 9914169, 10684262, 11149921 and 15 more]; ITGB3 (IntAct/BioGRID/HPRD) [PMID 1694173, 7532190, 8387021, 9864377, 10358085, 10684262 and 4 more]; ITGB5 (BioGRID/HPRD) [PMID 7592829, 22470492]; ITGB6 (HPRD) [PMID 11668187]; KCNJ2 (IntAct) [PMID 32541000]; KCNK3 (IntAct) [PMID 36012204]; KDR (BioGRID) [PMID 12114318]; KRAS (BioGRID) [PMID 30442766, 34079125]; L1CAM (BioGRID/HPRD) [PMID 10871287]; LAMA4 (HPRD) [PMID 12445830]; LAMP1 (IntAct/BioGRID) [PMID 29568061, 34079125]; LCN1 (BioGRID) [PMID 33961781]; LGALS1 (BioGRID) [PMID 33961781]; LGALS12 (BioGRID) [PMID 33961781]; LGALS3 (BioGRID) [PMID 33961781]; LGALS3BP (BioGRID) [PMID 24362527]; LGALS8 (IntAct/BioGRID) [PMID 26186194, 28514442, 33961781]; LGALS9 (BioGRID) [PMID 33961781]; LY86 (BioGRID) [PMID 33961781]; MMP9 (IntAct/BioGRID) [PMID 12724312].
ITGA5 interacts with NCR3 (BioGRID) [PMID 33961781]; NISCH (HPRD) [PMID 15028619]; NR3C1 (BioGRID) [PMID 31182584]; NRAS (BioGRID) [PMID 30442766]; NRP1 (IntAct/DIP) [PMID 19175293]; ORC4 (BioGRID) [PMID 33961781]; OTULINL (BioGRID) [PMID 31056421]; PCDH1 (BioGRID) [PMID 33961781]; PECAM1 (HPRD) [PMID 10982404, 11149921]; PICK1 (BioGRID) [PMID 33961781]; PLA2G2E (BioGRID) [PMID 33961781]; PLPP3 (IntAct/HPRD) [PMID 16099422]; RAB2A (BioGRID) [PMID 34079125]; RAB35 (BioGRID) [PMID 33961781]; RAB7A (BioGRID) [PMID 34432599]; RABIF (BioGRID) [PMID 10094488]; RAC1 (BioGRID) [PMID 31871319]; RAC2 (BioGRID) [PMID 31871319]; RAC3 (BioGRID) [PMID 31871319]; RHOA (BioGRID) [PMID 31871319]; RHOB (BioGRID) [PMID 31871319]; RHOC (BioGRID) [PMID 31871319]; RHOD (BioGRID) [PMID 31871319]; RHOF (BioGRID) [PMID 31871319]; RHOG (BioGRID) [PMID 31871319].
ITGA5 interacts with RHOH (BioGRID) [PMID 31871319]; RHOJ (BioGRID) [PMID 31871319]; RHOQ (BioGRID) [PMID 31871319]; RHOU (BioGRID) [PMID 31871319]; RND2 (BioGRID) [PMID 31871319]; RND3 (BioGRID) [PMID 31871319]; RNF123 (BioGRID) [PMID 33961781]; RNF4 (BioGRID) [PMID 29180619]; RNF40 (BioGRID) [PMID 33961781]; SEL1L (BioGRID) [PMID 24324549]; SFRP2 (HPRD) [PMID 14709558]; SFTPC (BioGRID) [PMID 33961781]; SHARPIN (IntAct/BioGRID) [PMID 21947080, 26600301]; SPP1 (HPRD) [PMID 7532190, 7592829]; ST14 (BioGRID) [PMID 33961781]; ST7 (BioGRID) [PMID 29395067]; STAMBP (IntAct/BioGRID) [PMID 21988832]; TAFA4 (IntAct/BioGRID) [PMID 28514442, 33961781]; TGFBR1 (IntAct) [PMID 22940691]; TGM2 (BioGRID/HPRD) [PMID 10684262, 33961781]; TGOLN2 (BioGRID) [PMID 35696571]; THBS4 (IntAct) [PMID 32567740]; TIMP2 (BioGRID) [PMID 12887919]; TLN1 (BioGRID) [PMID 28263956]; TMEM106A (BioGRID) [PMID 33961781].
ITGA5 interacts with TMEM106B (BioGRID) [PMID 33545068]; TMPRSS13 (BioGRID) [PMID 33961781]; TNC (HPRD) [PMID 9314546, 11668187]; TNS2 (BioGRID) [PMID 33961781]; TOP3B (BioGRID) [PMID 35748872]; TRIM67 (BioGRID) [PMID 36215168]; TUBB3 (HPRD) [PMID 11877390]; TXNDC16 (BioGRID) [PMID 33961781]; UBAC1 (BioGRID) [PMID 33961781]; UBAP1 (BioGRID) [PMID 26456826]; UBC (BioGRID) [PMID 15728256]; VCAM1 (IntAct) [PMID 22623428]; VCL (BioGRID) [PMID 18056416]; VDAC3 (BioGRID) [PMID 31536960]; VHL (BioGRID) [PMID 18523483]; VIRMA (BioGRID) [PMID 29507755]; VTN (BioGRID) [PMID 888800000866]; WDR25 (BioGRID) [PMID 33961781].
ITGA5 is in a complex with ADAM15 (CORUM) [PMID 9914169]; CCN3 (CORUM) [PMID 12902636]; COL18A1 (CORUM) [PMID 12682293]; COL6A3 (CORUM) [PMID 8387021]; FN1 (CORUM) [PMID 10684262, 12902636]; ITGB1 (IntAct/CORUM) [PMID 3546305, 9914169, 10684262, 12297042, 12682293, 12902636 and 3 more]; ITGB3 (CORUM) [PMID 8387021]; SPP1 (CORUM) [PMID 16005200]; TGM2 (CORUM) [PMID 10684262].